GO term: hydroxyacid-oxoacid transhydrogenase activity
Species: Gallus gallus
Database: Gene Ontology annotations
Description: Catalysis of the reaction: (S)-3-hydroxybutanoate + 2-oxoglutarate = acetoacetate + (R)-2-hydroxyglutarate.
Identifier: GO:0047988
Parent terms: is a oxidoreductase activity, acting on CH-OH group of donors
Aspect: molecular function
Evidence codes: IEA electronic annotation

Genes annotated directly (1):
- ADHFE1 (alcohol dehydrogenase, iron containing 1): enables, IEA
